Organism: Homo sapiens
Source: ChEA3 tissue library, all tissues
Content: genes co-expressed with the factor in samples of this tissue

Co-expressed genes (300):
CDKN1C, CNIH2, NHLH1, NKX6-3, CHGA, MAP6, UNCX, ACVR1C, GPC2, ELAVL4, GNAS, LHX5, PTPRN2, CELF3, KIF5C, KLHL35, MYT1, LHX2, EFS, ELAVL3, AC079150.2, ZFTA, CELSR3, RP11-325O24.5, VWA5B2,
NICOL1, MAP1B, NACAD, NKAIN1, FIMP1, RPS15AP38, DPYSL4, HES6, PCSK1N, PDX1, NME7, GCK, STMN2, TAGLN3, SCRT1, BRSK2, MORN4, GNG4, NKAIN4, GDAP1L1, MEX3A, INA, PHF21B, LINGO1, ZNF302,
TUBA1A, ERO1B, SSBP3, NPTX2, GHRH, ARHGAP33, CACNA2D1, CAMK2N2, CADPS, TCAF1, RP5-878I13.1, TMEM163, KLHDC8A, GAREM2, PRR36, FNDC5, ST18, TPSG1, PPP1R1A, PROX1, NCAM1, SBK1, EBF3, CABP7, SEZ6L2,
PRRG3, DPYSL3, GNAZ, CELF5, PCBP4, BASP1, GAP43, ZNF579, GPM6A, RPS3AP42, SCRT2, ELFN1, NEUROD1, TTC3, DNER, MANEAL, NAV1, RP11-283C24.2, GTF2IP1, APC2, ELAVL2, DMRTA2, CHRNA4, DRAXIN, SHC2,
RUFY3, TAC3, NPM1P40, LHX1, GPR153, CLIP3, PAK3, CNGB1, GRK4, NYAP1, DISP3, FMN2, DRC5, ZNF48, SCG3, CHD7, CTXN1, PCSK1, TUSC3, NPIPA3, XKR7, VPS37D, GAL3ST4, SEPTIN3, NFASC,
TMEM179, EMX2, ADCYAP1, GADD45G, HNRNPA1P40, SLIT1, TENM3, ATCAY, CBFA2T2, CPE, CDH22, GAD2, RPL17P25, FEZF2, TTBK1, EOMES, MAP2, POU3F3, LEMD1, ARVCF, ZNF428, CASTOR3P, ZNF618, TMEM200C, PCSK2,
GABRB3, DPYSL5, AGPAT4, SORCS2, SRPK2P1, DRD2, BARHL2, FOXA2, DCC, CAMKV, AUTS2, GJD2, BEX1, NOVA1, TUBB2B, NMNAT2, ISLR2, DDAH2, CACNB3, GMFB, GNG3, SRRM3, RP1-52D1.1, ASIC1, NDN,
SAMD5, FAM171A2, AF277315.13, RHBDL3, RPS15AP11, H3-3A, RCOR2, EFNA3, GPR173, SYT11, STMN4, NEFM, PCDHA13, SOX1, CTNND2, KALRN, UCHL1, GPRIN1, DUSP8, TSPAN11, CACNA1B, KIAA0408, NHLH2, TMEM169, SELENOV,
PLCXD3, CACNA1A, STMN3, GNG8, SRRM4, PLXNA3, KHDRBS3, ZFHX4, CRMP1, INAFM1, IGFBPL1, LENG9, AC007365.4, EBF2, ARHGEF9, TMEM63C, RASA4, DLL3, BEND5, BEX2, SNN, FAM131C, ANKRD13B, CACFD1, SINHCAFP3,
PLA2G4B, GALNT8, RP11-959F10.5, CPT1C, SPAG11B, FAXC, LRRIQ1, NKX6-1, BSN, GSE1, IGSF21, CACNA1D, WNK2, PARM1, GUCY2F, RP11-302F12.1, ANO8, GNRHR2, FZD3, OLIG3, BGLAP, DACH1, ZIC1, CELF4, DTX3,
ADGRG1, MIDN, AC105052.1, SRGAP3, LHFPL4, KIF3A, GABARAP, HRH3, MAGED4B, MSANTD3-TMEFF1, MARCKSL1, TUBAP2, GDI1, RBP1, OLIG2, SLC22A17, TMEM121B, NAT14, HSD11B1L, FBLL1, NLGN2, CHST8, HAGH, ZSCAN18, AC093106.6,
GLUD1P2, AC017078.1, PGM5P2, SVBP, SSTR3, GRIK3, PURG, PLAGL1, ARL3, NEFMP1, SAT2, KLC1, ROBO2, PNMA8A, DCLK2, SVOP, SLC4A8, RIMS2, TPBGL, GPR142, AGAP1, SEZ6L, TTC9B, CTD-2218G20.1, ZFHX2

Transcription factor: INSM1 (INSM transcriptional repressor 1)
